Severe Chronic Neutropenia
Mus musculus, Rat Genome Database disease ontology annotations

Identifier: DOID:9001473
Synonyms: benign familial leukopenia; chronic familial neutropenia
Parent terms: is a neutropenia
Evidence codes: IMP mutant phenotype

Genes annotated directly (1):
- Csf3r (colony stimulating factor 3 receptor): IMP PMID:9639496
